# DACH1 (dachshund family transcription factor 1)

Organism: Homo sapiens
Source: ChEA3 tissue library, urinary
Content: genes co-expressed with the factor in samples of this tissue

Co-expressed genes (300):
WT1, ROBO2, NREP, GPC3, PTPRO, TCF21, SULT1E1, ALDH1A2, CACHD1, ADAMTS16, NOX3, KLHL14, PCDH18, TRIB2, RP11-366M4.14, ITM2C, MEST, NEO1, UNC5C, THSD7A, TIA1, DOC2B, ST6GALNAC3, IL17RD, SCUBE3,
DACH2, BMP7, ADAMTS15, ZNF618, PALS1, MYH10, SMAD9, RNF144A, NR2F2, GJA3, AGTR2, FREM1, DENND5B, PODXL, TEX26, CLIC5, PNMA8A, OPCML, COL21A1, APLNR, FRAS1, DOK6, NCAM1, ANGPT1, ERBB4,
NAALAD2, MAFB, LMX1B, EDNRA, SMO, DNMT3A, TCF12, PTPRG, TRIL, CADM1, SMARCE1, BCL9, MAGED2, SALL1, EMID1, RIMBP2, CCDC8, HNRNPDL, HOXA10, ATXN7L3B, SEMA3D, KLHL13, ZNF300P1, NKAIN2, FZD1,
TMCC3, ZNF423, TENM4, GUCY1B1, ZNF300, ADGRL2, AFP, CFAP43, DDN, CRB2, TSPYL4, GPX7, ADD3, ITGA9, RFX3, UBTD2, KLF12, RET, NTRK2, C6orf118, C1QTNF3, ARGLU1, ITGA8, COL9A1, ID4,
CDH20, FERMT2, RCBTB2, FAM171A1, STMN1, GPC6, LHFPL3, KAT6B, CXCL12, WARS2P1, SSBP3, PLXNA4, POLR2M, CDH11, SPOCK2, HS3ST3B1, PTPRD, NR2F1, TMEM98, PRDX3P3, RBFOX2, ARMH4, KBTBD11, DGKK, SEPTIN11,
LRRIQ1, CNTN5, NES, ZNF521, OCA2, HEPH, NEBL, DCAF7, FLRT2, NPHS2, PKDCC, GDF11, CPXM1, WASF3, MOXD1, ZNF354C, NDN, EMX2, BACE1, RTL5, EFNB2, ADGRL3, EFNB3, EDN3, COL26A1,
PARD3B, PNMA3, TMEM100, ZBTB10, SOST, DZIP1, DNALI1, ARNT2, FOXC2, RASSF9, PAPPA2, LYPD1, LGR4, ELFN1, PRTG, MAP3K1, FGFR2, CTTNBP2, PRDM11, DACT2, CLIP3, ZBED3, SETBP1, PTN, RTL6,
SLC5A8, SEPTIN6, AUTS2, GPRASP2, KANK4, EPHA4, NPHS1, C5orf24, WDR48, UBTF, CGGBP1, NID1, ZNF84, MYEF2, MARCKSL1, C1QTNF7, PCDHB15, EPB41L5, TSHZ1, LGI2, QKI, KMT5B, HMGB1, PIP4K2B, PTK7,
EIF3L, PCM1, TMX4, ZNF454, ZMYM3, LAMA1, CLCN5, TGIF2, MEIS1, TEAD2, PDS5B, BCL7A, ODC1, MEX3A, GUCY1A1, FZD4, HOXD10, PEG3, DPP6, CTCF, ALX1, HOXD4, LRP6, TTC28, TFDP2,
LRRC30, TRIM44, LHX1, SHISA3, ING4, PELI2, ZBTB5, CRISPLD1, SLC32A1, ZNF627, UBE2E3, PLAGL1, NOTCH2, CCDC198, DCHS1, YTHDC1, FMN1, EID1, ZNF334, USP51, RASSF10, PCDH17, CCN4, TYRO3, KIF26B,
CTDSP2, ZNF362, KIDINS220, FBN2, CFAP91, DCC, H3-3A, ATP12A, SRSF6, NPAS3, ADGRA2, C1orf198, MAGEL2, CASD1, TCAF1, CDH7, LRRTM3, RFPL4AP6, HMCN1, CLDN19, PATZ1, RAB11FIP2, MAGED1, SHISA2, BTNL2,
DCAF5, KDM2B, ZC3H13, EGFL6, MACROH2A2, EIF3M, PCDHGA2, SMAD4, LRRC17, UNC5D, CSRNP3, SPSB4, TGFBR3, TSPAN3, CEP57, PPP1R9A, UTP14C, PCMTD2, CBX5, SPTB, CACNA2D2, N4BP2, ZSCAN26, EXTL2, ZNF214
